abnormal endocardial tube morphology
Xenopus laevis, Xenbase phenotype annotations

Any unspecified morphological anomaly of the endocardial tube, such as, for example, abnormal shape or colour.

Identifier: XPO:0102651
Synonyms: abnormal morphology of endocardial tube

Genes whose perturbation gives this phenotype (2):
- myocd.S (myocardin S homeolog): morpholino injection PMID:17194606
- myocd.L (myocardin L homeolog): morpholino injection PMID:17194606
